congenital disorder of glycosylation type IIh
Saccharomyces cerevisiae S288C, Alliance of Genome Resources disease annotations

A congenital disorder of glycosylation type II that has material basis in a mutation of the COG8 gene on chromosome 16q22.1.

Identifier: DOID:0070260
Synonyms: carbohydrate deficient glycoprotein syndrome type IIh; CDG2H; CDG IIh; CDGIIH; CDG IIIH; COG8-CDG
Parent terms: is a congenital disorder of glycosylation type II; is a autosomal recessive disease
Evidence codes: IEA electronic annotation

Associated genes (1):
- COG8 (Golgi transport complex subunit COG8): implicated via orthology, IEA based on COG8 (Hsa)
